Organism: Homo sapiens
Source: Enrichr library Rummagene kinases
Set type: gene sets mined from supplementary tables of open-access papers
Resource: https://rummagene.com/

Genes (16):
- ACTA1 (actin alpha 1, skeletal muscle)
- ARF1 (ARF GTPase 1)
- CDC42BPA (CDC42 binding protein kinase alpha)
- COQ8A (coenzyme Q8A)
- FAM89A (family with sequence similarity 89 member A)
- GALNT2 (polypeptide N-acetylgalactosaminyltransferase 2)
- GNG4 (G protein subunit gamma 4)
- GREM2 (gremlin 2, DAN family BMP antagonist)
- HEATR1 (HEAT repeat containing 1)
- LYST (lysosomal trafficking regulator)
- MTR (5-methyltetrahydrofolate-homocysteine methyltransferase)
- NID1 (nidogen 1)
- PGBD5 (piggyBac transposable element derived 5)
- RYR2 (ryanodine receptor 2)
- SIPA1L2 (signal induced proliferation associated 1 like 2)
- TRIM11 (tripartite motif containing 11)

Gene list: PMC4330385-supp Gkv024 nar-03005-x-2014-File010.pdf-24-ADCK3 COQ8A
Study: PMC4330385
